GO term: establishment of spindle localization
Species: Mus musculus
Database: Gene Ontology annotations
Description: The directed movement of the spindle to a specific location in the cell.
Identifier: GO:0051293
Synonyms: establishment of spindle localisation; spindle positioning
Parent terms: is a microtubule cytoskeleton organization; is a establishment of localization in cell; is a spindle localization; is a establishment of organelle localization
Child terms with annotated genes: establishment of mitotic spindle localization (41); establishment of spindle orientation (46); establishment of meiotic spindle localization (8)
Aspect: biological process
Evidence codes: IEA electronic annotation; IMP mutant phenotype; ISO sequence orthology

Genes annotated directly (6):
- Cfl1 (cofilin 1, non-muscle): involved in, IMP PMID:25208553
- Dync1h1 (dynein cytoplasmic 1 heavy chain 1): involved in, IEA; ISO
- Nlrp5 (NLR family, pyrin domain containing 5): involved in, IMP PMID:25208553
- Ooep (oocyte expressed protein): involved in, IMP PMID:25208553
- Tle6 (transducin-like enhancer of split 6): involved in, IMP PMID:25208553
- Zbed3 (zinc finger, BED type containing 3): involved in, IMP PMID:28992324

Further genes annotated to more specific terms (53):
- Gpsm2 (G-protein signalling modulator 2 (AGS3-like, C. elegans))
- Pkhd1 (polycystic kidney and hepatic disease 1)
- Pax6 (paired box 6)
- Ndel1 (nudE neurodevelopment protein 1 like 1)
- Spire1 (spire type actin nucleation factor 1)
- Nde1 (nudE neurodevelopment protein 1)
- Clasp2 (CLIP associating protein 2)
- Nsfl1c (NSFL1 (p97) cofactor (p47))
- Enkd1 (enkurin domain containing 1)
- Cenpa (centromere protein A)
- Ankfn1 (ankyrin-repeat and fibronectin type III domain containing 1)
- Pafah1b1 (platelet-activating factor acetylhydrolase, isoform 1b, subunit 1)
- Llgl2 (LLGL2 scribble cell polarity complex component)
- Spag5 (sperm associated antigen 5)
- Spdl1 (spindle apparatus coiled-coil protein 1)
- Spry1 (sprouty RTK signaling antagonist 1)
- Cdk5rap2 (CDK5 regulatory subunit associated protein 2)
- Ndc80 (NDC80 kinetochore complex component)
- Dynlt1b (dynein light chain Tctex-type 1B)
- Numa1 (nuclear mitotic apparatus protein 1)
- Ccdc66 (coiled-coil domain containing 66)
- Mos (Mos proto-oncogene, serine/threonine kinase)
- Ska2 (spindle and kinetochore associated complex subunit 2)
- Bccip (BRCA2 and CDKN1A interacting protein)
- Gja1 (gap junction protein, alpha 1)
- Plk1 (polo like kinase 1)
- Kat5 (K(lysine) acetyltransferase 5)
- Hdac3 (histone deacetylase 3)
- Mad2l1 (MAD2 mitotic arrest deficient-like 1)
- Clasp1 (CLIP associating protein 1)
- Kpnb1 (karyopherin subunit beta 1)
- Itgb1 (integrin beta 1 (fibronectin receptor beta))
- Spire2 (spire type actin nucleation factor 2)
- Misp (mitotic spindle positioning)
- Mcph1 (microcephaly, primary autosomal recessive 1)
- Htt (huntingtin)
- Sapcd2 (suppressor APC domain containing 2)
- Fgf10 (fibroblast growth factor 10)
- Dctn1 (dynactin 1)
- Map4 (microtubule-associated protein 4)
- Inppl1 (inositol polyphosphate phosphatase-like 1)
- Zw10 (zw10 kinetochore protein)
- Ubxn2b (UBX domain protein 2B)
- Spry2 (sprouty RTK signaling antagonist 2)
- Myh9 (myosin, heavy polypeptide 9, non-muscle)
- Llgl1 (LLGL1 scribble cell polarity complex component)
- Fmn2 (formin 2)
- Arhgef2 (Rho/Rac guanine nucleotide exchange factor 2)
- Gpsm1 (G-protein signalling modulator 1 (AGS3-like, C. elegans))
- Mapre1 (microtubule-associated protein, RP/EB family, member 1)
- Ska3 (spindle and kinetochore associated complex subunit 3)
- Nusap1 (nucleolar and spindle associated protein 1)
- Ska1 (spindle and kinetochore associated complex subunit 1)
